# positive regulation of actin nucleation (GO:0051127)

Organism: Mus musculus
Source: miEAA, GO Annotations indirect mature

microRNAs (17):
- mmu-miR-9-5p
- mmu-miR-665-3p
- mmu-miR-546
- mmu-miR-1946a
- mmu-miR-136-5p
- mmu-miR-181a-5p
- mmu-miR-804
- mmu-miR-706
- mmu-miR-10a-5p
- mmu-miR-690
- mmu-miR-297a-5p
- mmu-miR-1195
- mmu-miR-339-5p
- mmu-miR-3572-3p
- mmu-miR-3089-5p
- mmu-miR-10b-5p
- mmu-miR-223-3p
